Organism: Homo sapiens
Source: Harmonizome dataset HuGE Navigator Gene-Phenotype Associations
Set type: phenotype
Association: gene-phenotype associations by automated GWAS curation
Measurement: genetic association by text-mining

Genes (27):
ABCB1, ACE, AGT, AGTR1, AHR, APOE, C2, CCR5, CDON, CYP1A1, GSTM1, GSTT1, HLA-B, HSPA1B, HSPA1L, IL6, KIR3DL1, KIR3DS1, LILRB1, LTA, MBL2, MTHFR, NOD2, NOS3, TIRAP,
TLR4, TNF

Gene set: Cross Infection
